acetoacetyl-CoA reductase activity
Bos taurus, Gene Ontology annotations

Catalysis of the reaction: (R)-3-hydroxyacyl-CoA + NADP+ = 3-oxoacyl-CoA + NADPH + H+.

Identifier: GO:0018454
Parent terms: is a oxidoreductase activity, acting on the CH-OH group of donors, NAD or NADP as acceptor
Aspect: molecular function
Evidence codes: IEA electronic annotation

Genes annotated directly (1):
- HSD17B12 (hydroxysteroid 17-beta dehydrogenase 12): enables, IEA
